Organism: Homo sapiens
Source: MSigDB 2026.2.Hs, Human Phenotype Ontology

Members (590):
AARS1, ABCC8, ABCC9, ABCD4, ACTA2, ACTB, ACTG2, ADAMTS15, ADAMTS2, ADAMTSL2, ADNP, AEBP1, AGA, AGPAT2, AHDC1, ALDH18A1, ALG9, ALKBH8, AMER1, AMH, AMHR2, AMOTL1, ANTXR1, AP1S2, APC,
APC2, AR, ARID1A, ARID1B, ARID2, ARPC4, ARSB, ARVCF, ARX, ASPNAT, ATAD1, ATP1A2, ATP6V0A2, ATP6V1A, ATP6V1E1, ATP7A, ATRX, AUTS2, B3GAT3, B3GLCT, BAZ1B, BCL11A, BCL11B, BCOR, BCR,
BGN, BHLHA9, BMP1, BMPER, BRAF, BRAT1, BRCA1, BRCA2, BRD4, BRF1, BRIP1, BRPF1, BSCL2, BUB1, BUD23, C1R, C1S, CACHD1, CACNA1E, CAMSAP1, CANT1, CAPRIN1, CARS1, CASK, CAVIN1,
CBL, CBS, CC2D2A, CCBE1, CCDC22, CD96, CDC42, CDCA7, CDH11, CDKL5, CDKN1C, CEP120, CHAMP1, CHD3, CHD7, CHRM3, CHRNG, CHST14, CHST3, CHUK, CILK1, CIROZ, CLCN4, CLDN19, CLIP2,
COL11A1, COL11A2, COL1A1, COL1A2, COL2A1, COL3A1, COL5A1, COL5A2, COLEC10, COLEC11, COMT, COX11, CREBBP, CRELD1, CRKL, CSGALNACT1, CSNK2A1, CTCF, CTNNB1, CTNND2, CUL4B, CWC27, DACT1, DBR1, DDX6,
DEPDC5, DGCR2, DGCR6, DGCR8, DHCR7, DHRS3, DICER1, DIS3L2, DLK1, DLL3, DLX4, DMRT2, DMXL2, DNAJB4, DNAJC30, DNMT3A, DNMT3B, DONSON, DPH1, DPH2, DPP9, DPYSL5, DSE, DUOX2, DUOXA2,
DVL1, DVL3, DYNC2H1, DYNC2I1, DYNC2I2, DYRK1A, EED, EFEMP1, EFEMP2, EFNB1, EHMT1, EIF4H, ELMO2, ELN, ELOVL4, EMILIN1, EN1, EOGT, ERCC2, ERCC3, ERCC4, ERI1, ESS2, EZH2, FAAP100,
FANCA, FANCB, FANCC, FANCD2, FANCE, FANCF, FANCG, FANCI, FANCL, FANCM, FARSB, FAT4, FBLN5, FBN1, FBXL4, FBXW11, FEM1B, FGD1, FGFR1, FGFR2, FIBP, FKBP14, FKBP6, FLI1, FLNA,
FLNB, FOCAD, FOXE1, FOXE3, FOXF1, FRAS1, FREM1, FREM2, FTO, FZD2, G6PC3, GAD1, GALNS, GATA4, GATA6, GDF1, GDF11, GJA1, GLB1, GLI3, GLIS3, GLRA1, GLRB, GMNN, GNAO1,
GNB2, GNE, GNPAT, GNPTAB, GNS, GP1BB, GPC3, GPC4, GPC6, GPHN, GRIN1, GRIN2B, GRIP1, GRM7, GTF2E2, GTF2H5, GTF2I, GTF2IRD1, GTF2IRD2, GUSB, GZF1, H19, H4C3, HDAC4, HELLS,
HES7, HESX1, HEY2, HIC1, HIRA, HIVEP2, HLA-DQA1, HLA-DQB1, HMGA2, HOXC13, HOXD13, HSD17B3, HSPG2, HYLS1, HYMAI, IDS, IDUA, IFT122, IFT140, IFT56, IFT80, IFT81, IGF2, INPP5E, IPO8,
IRF6, IRX5, ISL1, IYD, JMJD1C, KAT6A, KCNA1, KCNH1, KCNJ11, KCNJ8, KCNQ1, KCNQ1OT1, KDM2B, KDM3B, KDM5B, KDM6A, KDM6B, KIF7, KMT2C, KMT2D, KNSTRN, KRAS, KRT1, LBR, LDHD,
LFNG, LGI1, LHX3, LHX4, LIMK1, LMNA, LMOD1, LONP1, LOX, LRP2, LRPPRC, LTBP1, LTBP4, LZTR1, MAD2L2, MAF, MAMLD1, MAN2B1, MAN2B2, MANBA, MAP2K1, MAP2K2, MAPK1, MAPRE2, MASP1,
MAT2A, MBTPS1, MBTPS2, MCOLN1, MDFIC, MECP2, MED12, MED13L, MED16, MED25, MEG3, MEGF8, MEIS2, MESP2, METTL27, MFAP5, MID1, MKS1, MLXIPL, MMP14, MMP2, MPLKIP, MRAS, MSL2, MSX1,
MTFMT, MTHFR, MTOR, MYH11, MYH3, MYLK, NAA10, NALCN, NCF1, NDUFA8, NECTIN1, NEK9, NEU1, NEUROD2, NFIA, NFIX, NIPBL, NKX2-1, NKX2-5, NLRP3, NOTCH1, NOTCH2, NOTCH3, NPHP3, NRAS,
NSD1, NSDHL, NXN, OCLN, OCRL, ODC1, OFD1, P3H1, PACS1, PAFAH1B1, PAH, PALB2, PAN2, PAX8, PHGDH, PI4KA, PIEZO1, PIEZO2, PIGL, PIGN, PIGP, PIGQ, PIGS, PIGW, PIGY,
PIK3CD, PIK3R1, PLAG1, PLAGL1, PLCB4, PLD1, PLOD1, PLOD2, PNKP, POGZ, POLR1A, POLR2A, POLR3GL, PORCN, POU1F1, PPIB, PPP1R12A, PPP2CA, PPP2R1A, PPP2R3C, PRDM5, PRKG1, PRKG2, PROP1, PRR12,
PTBP1, PTCH1, PTDSS1, PTPN11, PUF60, PYCR1, RAB23, RAB3GAP2, RAC1, RAD51, RAD51C, RAF1, RAP1B, RASA2, REL, RFC2, RFWD3, RFX7, RHOBTB2, RIC1, RIN2, RIPK4, RIPPLY2, RIT1, RMRP,
RNF113A, RNF13, RNF2, RNU4-2, ROR2, RPGRIP1L, RPL10, RPL17, RPS6KA3, RRAS, RRAS2, RREB1, RTL1, SALL1, SATB2, SCN1B, SCN2A, SEC24C, SEC31A, SEMA3E, SEMA5A, SERPINH1, SET, SETBP1, SETD5,
SF3B4, SGSH, SH3PXD2B, SHOC2, SHPK, SIK1, SIN3A, SKI, SKIC2, SKIC3, SLC10A7, SLC25A22, SLC25A24, SLC26A2, SLC26A4, SLC2A10, SLC32A1, SLC35C1, SLC35D1, SLC37A4, SLC5A5, SLC5A6, SLC6A5, SLX4, SMAD2,
SMAD3, SMAD4, SMARCA2, SMARCB1, SMARCC2, SMCHD1, SNIP1, SOS1, SOS2, SOX6, SPECC1L, SPRED2, SRCAP, STRA6, STS, STX1A, SUPT7L, SUZ12, TAF11, TAF4, TARS1, TASP1, TBC1D32, TBCK, TBL2,
TBX1, TBX3, TBX6, TBXT, TENT5A, TFE3, TG, TGDS, TGFB2, TGFB3, TGFBR1, TGFBR2, THRA, THSD4, TMCO1, TMEM107, TMEM216, TMEM270, TMEM67, TMEM70, TMEM94, TNRC6B, TOR1A, TP63, TPO,
TRAF7, TRIM33, TRIM8, TRIP11, TRPV6, TRRAP, TSHB, TSHR, TTC7A, TUBB, TWIST2, TXNL4A, UBA1, UBE2T, UFD1, UHRF1, UNC13A, UPB1, USP9X, VANGL2, VPS35L, VPS37D, WASHC5, WDR19, WDR35,
WNK3, WNT3, WNT5A, XPO1, XRCC2, XRCC4, XYLT1, YWHAE, ZBTB24, ZBTB7A, ZEB1, ZFP57, ZFX, ZIC3, ZMPSTE24

Gene list: HP_ABNORMAL_ABDOMINAL_WALL_MORPHOLOGY
Abnormal abdominal wall morphology. The presence of any abnormality affecting the abdominal wall. [https://orcid.org/0000-0002-0736-9199]
Exact source: HP:0004298
